GO term: mRNA alternative polyadenylation
Species: Aspergillus nidulans FGSC A4
Database: Gene Ontology annotations
Description: The process of generating multiple mRNA molecules with variable 3'-end length formation from a given pre-mRNA by differential use of cleavage and polyadenylation signals (pA signals).
Identifier: GO:0110104
Parent terms: is a mRNA 3'-end processing
Aspect: biological process
Evidence codes: IBA biological aspect of ancestor

Genes annotated directly (1):
- ANIA_04799 (RNA-binding protein): involved in, IBA
